Gene list: Pentose phosphate pathway
Species: Danio rerio
Database: FishEnrichr library KEGG 2019
Set type: genes taking part in a curated pathway

Genes (33):
- aldoaa (aldolase, fructose-bisphosphate A a)
- aldoab (aldolase, fructose-bisphosphate A b)
- aldob (aldolase, fructose-bisphosphate B)
- aldoca (aldolase, fructose-bisphosphate C, a)
- aldocb (aldolase, fructose-bisphosphate C, b)
- dera (deoxyribose-phosphate aldolase (putative))
- fbp1a (fructose-bisphosphatase 1a)
- fbp1b (fructose-bisphosphatase 1b)
- fbp2 (fructose-bisphosphatase 2)
- g6pd (glucose-6-phosphate dehydrogenase)
- glyctk (glycerate kinase)
- gpia (glucose-6-phosphate isomerase a)
- gpib (glucose-6-phosphate isomerase b)
- h6pd (hexose-6-phosphate dehydrogenase/glucose 1-dehydrogenase)
- pfkla (phosphofructokinase, liver a)
- pfklb (phosphofructokinase, liver b)
- pfkma (phosphofructokinase, muscle a)
- pfkmb (phosphofructokinase, muscle b)
- pfkpa (phosphofructokinase, platelet a)
- pfkpb (phosphofructokinase, platelet b)
- pgd (phosphogluconate dehydrogenase)
- pgls (6-phosphogluconolactonase)
- pgm1 (phosphoglucomutase 1)
- pgm2 (phosphoglucomutase 2)
- prps1a (phosphoribosyl pyrophosphate synthetase 1A)
- prps1b (phosphoribosyl pyrophosphate synthetase 1B)
- rbks (ribokinase)
- rgn (regucalcin)
- rpe (ribulose-5-phosphate-3-epimerase)
- rpia (ribose 5-phosphate isomerase A (ribose 5-phosphate epimerase))
- taldo1 (transaldolase 1)
- tkta (transketolase a)
- tktb (transketolase b)
